GO term: ankyrin binding
Species: Macaca mulatta
Database: Gene Ontology annotations
Description: Binding to ankyrin, a 200 kDa cytoskeletal protein that attaches other cytoskeletal proteins to integral membrane proteins.
Identifier: GO:0030506
Parent terms: is a cytoskeletal protein binding
Aspect: molecular function
Evidence codes: IBA biological aspect of ancestor; IEA electronic annotation; ISS sequence or structural similarity

Genes annotated directly (2):
- PLEC (plectin): enables, IBA; IEA
- RHCG (Rh family C glycoprotein): enables, IEA; ISS

Genes annotated directly: enables, IEA (13):
CACNA1D, CDH1, FLNC, KCTD6, NRCAM, PTPRC, RHAG, RHBG, SCN5A, SLC4A1, SLC8A1, SPTB, SPTBN1
